GO term: histone H1-4K34 acetyltransferase activity
Species: Danio rerio
Database: Gene Ontology annotations
Description: Catalysis of the reaction: acetyl-CoA + histone H1-4 L-lysine (position 34) = CoA + histone H1-4 N6-acetyl-L-lysine (position 34).
Identifier: GO:0140187
Parent terms: is a histone H1 acetyltransferase activity
Aspect: molecular function
Evidence codes: ISS sequence or structural similarity

Genes annotated directly (1):
- kat2a (lysine acetyltransferase 2A): enables, ISS
